Aortic Remodeling
Rattus norvegicus, Rat Genome Database disease ontology annotations

The active alterations of aortic wall structure.

Identifier: DOID:9009023
Parent terms: is a Vascular Remodeling
Evidence codes: IDA direct assay; ISO sequence orthology

Genes annotated directly (3):
- Etv2 (ETS variant transcription factor 2): ameliorates, ISO PMID:29191922
- Ifnb1 (interferon beta 1): ameliorates, ISO PMID:17466308
- Serpine1 (serpin family E member 1): treatment, IDA PMID:26693246
